central nervous system neuron development
Danio rerio, Gene Ontology annotations

The process whose specific outcome is the progression of a neuron whose cell body is located in the central nervous system, from initial commitment of the cell to a neuronal fate, to the fully functional differentiated neuron.

Identifier: GO:0021954
Parent terms: is a neuron development; part of central nervous system neuron differentiation
Child terms with annotated genes: forebrain neuron development (7); central nervous system neuron axonogenesis (15); cerebellar neuron development (1)
Aspect: biological process
Evidence codes: IMP mutant phenotype; ISS sequence or structural similarity

Genes annotated directly (8):
- dtymk (deoxythymidylate kinase (thymidylate kinase)): acts upstream of or within, IMP PMID:34918187
- ewsr1a (EWS RNA binding protein 1a): acts upstream of or within, IMP PMID:17912356
- ewsr1b (EWS RNA-binding protein 1b): acts upstream of or within, IMP PMID:17912356
- fezf2 (FEZ family zinc finger 2): acts upstream of or within, IMP PMID:10191060
- htt (huntingtin): acts upstream of or within, IMP PMID:19797250
- med12 (mediator complex subunit 12): acts upstream of or within, IMP PMID:10191060
- pals1a (protein associated with LIN7 1, MAGUK p55 family member a): involved in, ISS
- supt5h (SPT5 homolog, DSIF elongation factor subunit): acts upstream of or within, IMP PMID:10191060

Further genes annotated to more specific terms (23):
atg4da, cars2, coro1a, dcc, dpysl2b, kctd13, kif22, kifbp, klc1a, lgr4, lhx8b, mapk3, mycbp2, ndnf, neurog1, nsfa, otpb, ppp4ca, prox1a, sfpq, slit3, spast, tlcd3ba
